ETV5 (ETS variant transcription factor 5)
Homo sapiens, ChEA3 tissue library, muscle

Content: genes co-expressed with the factor in samples of this tissue

Co-expressed genes (299):
LRP8, ARMCX2, CTNNA1, SPTAN1, P3H2, NCS1, TNFRSF12A, SOX11, PTTG1IP, PICALM, UBE2J1, LUZP1, MXRA7, ANKRD1, SPTLC2, DBN1, MAP1B, WWC2, FSCN2, AL590762.7, ARPC4, KCTD17, PLXNA1, MTPN, DYNC1I2,
PEA15, PPP4R1, MAPRE1, TP53I3, AJUBA, SCYL2, CAPRIN1, TUBB2A, PDE10A, PPFIBP1, NIPA2, YWHAQ, CLPTM1L, PNMA1, ITGA3, VCL, LDAH, SELENOI, RAP2B, MLLT11, TUBB6, STARD3NL, UBE2Z, PDCD6IP, COPB1,
TRIM9, PLEKHB2, PALM2AKAP2, SSR3, STK39, BOK, EPHB3, KIF3B, EHD4, VPS35, CFL1, ACTR3, NES, PHLDA1, ZFYVE27, CASP3, ADAM19, RIC8A, NOTCH2, C21orf91, RAI14, REEP3, KIF2A, KCNA4, CLIC1,
ARHGAP39, DPY19L1, KIFC3, MAPK1, MAP4K4, AZIN1, TUBB3, STX2, PRMT2, GNB1, M6PR, CEP170, SPATA2L, GATAD2A, NRAS, PHTF1, TRAF4, CLTC, TNFAIP1, VAV2, RAP1GDS1, SH3BP4, ABCE1, CNN3, CRMP1,
RHOC, ABI1, HMGXB3, MEX3C, SND1, GPC2, SLC7A1, SS18, TLCD5, STK38, FAT1, SLC38A1, SPRY4, SEC31A, RDH11, WDR1, CEP170B, DNAJB11, GTF2E2, ATP1B3, ENTPD4, AP2M1, ADNP2, DIMT1, XPR1,
HS2ST1, PARVA, ANTXR2, MBOAT2, MGAT5, LRRC59, BAIAP2, SERTAD2, ACTR8, DIPK2A, DUSP14, ZFP69B, PPP1R18, B3GNT2, LDLR, CDR2L, NAB2, TP53BP1, TM9SF2, SHROOM2, KCTD10, SPIN1, FRMD8, VAT1L, PGBD1,
ZSWIM6, NPTN, ARHGEF2, DENND5A, ACLY, XRCC4, NUAK1, KIAA0753, PGAM1, MAP6, TMEM87A, YKT6, LRRC42, ZNF497, PPIA, KLHL2, SAP30, AMOTL2, EPHA2, FARP1, SH3GL1, KIAA1549, COPG1, CLBA1, ADAM10,
CYFIP1, SFXN3, ELOVL6, PANK3, ROR1, COPB2, NCDN, PAPSS1, LRRC1, SEC23B, LDLRAD3, BZW1, CYTH2, SIAH2, PI4K2A, NECAP1, PITPNM1, TMEM183A, CAPZA1, NUP93, AC093616.4, ARCN1, SEC23A, DHX15, NCKAP5L,
PROSER2, SLC31A1, DCTN5, TRIM55, DHDDS, CBFB, RP11-56H7.2, XPO5, AEN, EXOC5, MSN, TNFRSF21, ARMCX3, XPNPEP1, RNF4, TRAK2, DPP3, TMEM181, JAM3, STT3A, OSTM1, UCK2, DCBLD2, AKT1, MAP3K7,
MFSD12, CALU, DZIP1L, SUCO, RPN1, SLC39A10, SLC71A1, TM9SF3, VASP, RP11-190C22.1, CFL1P3, CDKN1A, ZFP69, ARMCX6, AMMECR1, CFAP20, TUBA1A, CTTNBP2NL, GSS, TMX3, PIP4K2A, RPL17P19, TMEM248, IGF2BP2, DUSP5,
PYGB, GLS, MYO5A, GALE, SLC71A2, SLC4A2, TOR1A, ASAP2, C5orf24, POFUT1, TRIM27, TMEM263, GDI2, GARS1, ACTN4, DRP2, LYPD6, SYNJ2, CBL, HARS1, TARS1, SLC39A7, ARFIP2, MYL12B, ZNF286A,
FYN, SLC30A1, MYOF, TRPC1, ADGRL3, SURF4, MICAL2, MGAT2, CD24, MAP1A, BCL2L1, SCRN1, PRELID1, ADAMTS3, MYO1B, ELOVL4, FBXW9, CTNND1, SHC1, CAP1, AATF, FAM3C, ERI1, GDF11
